positive regulation of hepatocyte proliferation
Bos taurus, Gene Ontology annotations

Any process that activates or increases the frequency, rate or extent of hepatocyte proliferation.

Identifier: GO:2000347
Parent terms: is a positive regulation of epithelial cell proliferation; is a regulation of hepatocyte proliferation
Regulates: positively regulates hepatocyte proliferation
Aspect: biological process
Evidence codes: IEA electronic annotation; ISS sequence or structural similarity

Genes annotated directly (3):
- PTN (pleiotrophin): involved in, ISS
- TNFAIP3 (TNF alpha induced protein 3): involved in, IEA
- XBP1 (X-box binding protein 1): involved in, ISS
